Organism: Bos taurus
Source: Gene Ontology annotations
Aspect: biological process
Evidence codes: IEA electronic annotation

Genes annotated directly (1):
- NAA35 (N-alpha-acetyltransferase 35, NatC auxiliary subunit): involved in, IEA

GO term: smooth muscle cell proliferation
The multiplication or reproduction of smooth muscle cells, resulting in the expansion of a cell population.
Identifier: GO:0048659
Synonyms: SMC proliferation
Parent terms: is a muscle cell proliferation
